peristalsis
Danio rerio, ZFIN single-gene phenotypes, by affected structure or process

A wavelike sequence of involuntary muscular contraction and relaxation that passes along a tubelike structure, such as the intestine, impelling the contents onwards.

Identifier: GO:0030432
Parent terms: is a phasic smooth muscle contraction
Aspect: biological process

Genes whose perturbation gives this phenotype (2):
- acta2 (actin alpha 2, smooth muscle): (disrupted) TU + MO1-acta2 ZDB-PUB-100702-14
- myh11a (myosin, heavy chain 11a, smooth muscle): (disrupted) TU + MO1-myh11a ZDB-PUB-100702-14
